protein lipidation involved in autophagosome assembly (GO:0061739)
Mus musculus, miEAA, GO Annotations indirect mature

microRNAs (24):
mmu-miR-425-5p mmu-miR-377-3p mmu-miR-5135 mmu-miR-223-3p mmu-miR-139-5p mmu-miR-20a-5p mmu-miR-3059-5p mmu-miR-883a-3p mmu-miR-876-5p mmu-miR-883b-3p mmu-miR-1199-5p mmu-miR-804 mmu-miR-3089-5p mmu-miR-759 mmu-miR-3082-5p mmu-miR-3105-5p mmu-miR-665-3p mmu-miR-335-3p mmu-miR-149-5p mmu-miR-342-3p mmu-miR-3473c mmu-miR-363-5p mmu-miR-26a-5p mmu-miR-1195
